Organism: Homo sapiens
Source: DisGeNET, all sources
Class: Congenital Abnormality

Score 0.1 to 0.3 (15):
CDC6 LMNA ORC1 ORC4 REV3L TBX3 CDC45 IKBKG TP63 PLXND1 ORC6 GMNN CDT1 TWIST2 KCTD1

Disease: Congenital absence of breast
UMLS: C0266009
